Organism: Schizosaccharomyces pombe
Source: PomBase single-locus phenotype annotations

Genes whose perturbation gives this phenotype (126):
- aat1 (amino acid permease): aat1delta (deletion, cell growth assay) PMID:40402811
- abh1 (alpha-ketoglutarate-dependent dioxygenase): abh1::URA4+ (disruption, Not assayed or wild type, cell growth assay) PMID:22365419
- apn1 (DNA-(apurinic or apyrimidinic site) lyase APN1): apn1delta (deletion, cell growth assay) PMID:9524207
- apn2 (DNA-(apurinic or apyrimidinic site) lyase APN2): apn2delta (deletion, cell growth assay) PMID:23245849
- ast1 (XP-G family protein ast1): ast1delta (deletion, cell growth assay) PMID:23211746
- bdf2 (bromodomain-containing protein): bdf2delta (deletion, cell growth assay) PMID:22095079
- bfr1 (plasma membrane brefeldin A efflux transporter Bfr1): bfr1delta (deletion, cell growth assay) PMID:33223513
- cbf11 (DNA-binding transcription factor, CBF1/Su(H)/LAG-1 family Cbf11): cbf11delta (deletion, cell growth assay) PMID:38482739
- cbf12 (DNA-binding transcription factor, CBF1/Su(H)/LAG-1 family Cbf12): cbf12delta (deletion, cell growth assay) PMID:38482739
- cdc20 (DNA polymerase epsilon catalytic subunit Cdc20): cdc20-D276A,E278A (amino_acid_mutation, Not assayed or wild type, cell growth assay) PMID:34228709
- cdc27 (DNA polymerase delta subunit Cdc27): cdc27-P11 (amino_acid_mutation, Not assayed or wild type, cell growth assay) PMID:8887553; cdc27-D2 (partial_amino_acid_deletion, Not assayed or wild type, cell growth assay) PMID:15576681
- cdm1 (DNA polymerase delta subunit Cdm1): cdm1delta (deletion, cell growth assay) PMID:9799358
- cds1 (replication checkpoint kinase cds1): cds1delta (deletion, cell growth assay) PMID:19546237; cds1delta (deletion, cell growth assay) PMID:19750219
- chk1 (protein kinase Chk1): chk1-2 (amino_acid_mutation, Not assayed or wild type, cell growth assay) PMID:9135148; chk1-1 (amino_acid_mutation, Not assayed or wild type, cell growth assay) PMID:9135148
- chl1 (ATP-dependent DNA helicase Chl1): chl1delta (deletion, cell growth assay) PMID:18045993
- clr3 (class 2 histone deacetylase Clr3): clr3delta (deletion, cell growth assay) PMID:31262821
- clr4 (histone lysine H3-K9 methyltransferase (Suv39) Clr4): clr4delta (deletion, cell growth assay) PMID:18923422
- crb2 (DNA repair protein): crb2-1 (nucleotide_mutation, Not assayed or wild type, cell growth assay) PMID:9928931
- csi1 (protein Csi1): csi1delta (deletion, cell growth assay) PMID:25795664
- csn1 (COP9/signalosome complex subunit Csn1): csn1delta (deletion, cell growth assay) PMID:16252005
- ctp1 (CtIP family endonuclease): ctp1-T89A (amino_acid_mutation, Not assayed or wild type, cell growth assay) PMID:19804756; ctp1-T79A (amino_acid_mutation, Not assayed or wild type, cell growth assay) PMID:19804756; ctp1-T78A (amino_acid_mutation, Not assayed or wild type, cell growth assay) PMID:19804756; 4 more
- dfp1 (Hsk1-Dfp1 kinase complex regulatory subunit Dfp1): him1-Del5 (partial_amino_acid_deletion, Not assayed or wild type, microscopy) PMID:11402029
- eaf1 (RNA polymerase II transcription elongation factor Eaf1): eaf1(158-251) (partial_amino_acid_deletion, Not assayed or wild type, cell growth assay) PMID:29032152
- ell1 (RNA polymerase II transcription elongation factor Ell1): ell1-1-353 (partial_amino_acid_deletion, Not assayed or wild type, cell growth assay) PMID:29043956
- eng1 (cell septum surface endo-1,3-beta-glucanase Eng1): eng1delta (deletion, cell growth assay) PMID:40402811
- exo1 (exonuclease I Exo1): exo1delta (deletion, cell growth assay) PMID:12861005
- fan1 (fanconi-associated nuclease 1): fan1delta (deletion, cell growth assay) PMID:24192486
- fft1 (histone chaperone/ATP-dependent chromatin remodeller Fft1): fft1delta (deletion, cell growth assay) PMID:31575705
- fft2 (protein Fft2): fft2delta (deletion, cell growth assay) PMID:31575705
- fml1 (ATP-dependent 3' to 5' DNA helicase): fml1+ (wild_type, Overexpression, cell growth assay) PMID:22723423
- fml2 (ATP-dependent 3'-5'-directionality DNA helicase fml2): fml2delta (deletion, cell growth assay) PMID:32541066
- gaf1 (DNA-binding transcription factor, nutrient sensing, zf-GATA-type Gaf1): gaf1delta (deletion, cell growth assay) PMID:33223513
- gih35 (ATP-dependent RNA helicase): gih35delta (deletion, cell growth assay) PMID:38673778
- hhp2 (serine/threonine protein kinase (CK1 family) Hhp2): hhp2::m-TN3-LEU2 (disruption, Null, cell growth assay) PMID:8026462; hhp2-as (amino_acid_mutation, Not assayed or wild type, cell growth assay) PMID:39387272
- hht2 (histone H3 h3.2): hht2-H113D (amino_acid_mutation, Knockdown, cell growth assay) PMID:31584934
- hri1 (eIF2 alpha kinase Hri1): hri1delta (deletion, cell growth assay) PMID:33223513
- hst4 (histone deacetylase, Sirtuin family, NAD-dependent Hst4): hst4deltaT2 (partial_amino_acid_deletion, Not assayed or wild type, cell growth assay) PMID:34608864
- htb1 (histone H2B Htb1): htb1-F69L (amino_acid_mutation, Not assayed or wild type, cell growth assay) PMID:38718864; htb1-P102I (amino_acid_mutation, Not assayed or wild type, cell growth assay) PMID:40402811; htb1-D67H (amino_acid_mutation, Not assayed or wild type, cell growth assay) PMID:40402811; 8 more
- hus1 (checkpoint clamp complex protein Hus1): hus1-S210A,S220A (amino_acid_mutation, Not assayed or wild type, cell growth assay) PMID:21561865; hus1-S220A (amino_acid_mutation, Not assayed or wild type, cell growth assay) PMID:21561865; hus1-S210A (amino_acid_mutation, Not assayed or wild type, cell growth assay) PMID:21561865; 1 more
- lig4 (DNA repair ligase Lig4): lig4delta (deletion, cell growth assay) PMID:12861005; lig4delta (deletion, cell growth assay) PMID:11226171
- lsd1 (histone demethylase SWIRM1): lsd1-ao (amino_acid_mutation, Not assayed or wild type, cell growth assay) PMID:23260662
- lsd2 (histone demethylase SWIRM2): lsd2-ao (amino_acid_mutation, Not assayed or wild type, cell growth assay) PMID:23260662
- mad2 (mitotic spindle checkpoint protein Mad2): mad2delta (deletion, cell growth assay) PMID:15347659
- mag1 (DNA-3-methyladenine glycosylase Mag1): mag1delta (deletion, cell growth assay) PMID:18270439; mag1delta (deletion, cell growth assay) PMID:17277362
- mag2 (DNA-3-methyladenine glycosylase Mag2): mag2delta (deletion, cell growth assay) PMID:18270439
- mal3 (microtubule-binding protein Mal3): mal3delta (deletion, cell growth assay) PMID:31483748
- mfs1 (MFS family transmembrane transporter Mfs1): mfs1delta (deletion, cell growth assay) PMID:33223513
- mfs2 (MFS family membrane transporter): mfs2-stemdead (nucleotide_mutation, Overexpression, cell growth assay) PMID:34352089
- mik1 (M phase inhibitor protein kinase Mik1): mik1delta (deletion, cell growth assay) PMID:15297457
- mrc1 (claspin): mrc1-TQ (amino_acid_mutation, Not assayed or wild type, cell growth assay) PMID:16618806; mrc1-S604A,T653A (amino_acid_mutation, Not assayed or wild type, cell growth assay) PMID:16618806; mrc1-SQ (amino_acid_mutation, Not assayed or wild type, cell growth assay) PMID:16618806; 5 more
- mre11 (Mre11 nuclease): mre11-T517I (amino_acid_mutation, Not assayed or wild type, cell growth assay) PMID:9826747
- msh2 (DNA mismatch repair protein): msh2delta (deletion, cell growth assay) PMID:25795664
- mto1 (gamma tubulin complex linker Mto1): mto1delta (deletion, cell growth assay) PMID:31483748
- mto2 (gamma tubulin complex linker Mto2): mto2delta (deletion, cell growth assay) PMID:31483748
- mud1 (UBA domain protein Mud1): mud1delta (deletion, cell growth assay) PMID:37615341
- mus81 (Holliday junction resolvase subunit Mus81): mus81-H189A,K192A (amino_acid_mutation, Not assayed or wild type, cell growth assay) PMID:23982516; mus81+ (wild_type, Overexpression, cell growth assay) PMID:40594858; mus81-R113A,K114A,R115A,K116A (amino_acid_mutation, Not assayed or wild type, cell growth assay) PMID:23982516
- myh1 (DNA adenine glycosylase Myh1): myh1delta (deletion, cell growth assay) PMID:18675827
- nbs1 (Mre11 complex BRCT domain subunit Nbs1): nbs1-10 (amino_acid_mutation, Not assayed or wild type, cell growth assay) PMID:15964794; ctp1:nbs1-FHA/BRCT1-delta (fusion_or_chimera, Not assayed or wild type, cell growth assay) PMID:19804756; nbs1-9 (amino_acid_mutation, Not assayed or wild type, cell growth assay) PMID:15964794; 1 more
- nse1 (Smc5-6 complex ubiquitin-protein ligase E3 subunit Nse1): nse1-C219A (amino_acid_mutation, Not assayed or wild type, cell growth assay) PMID:18667531; nse1-C199S (amino_acid_mutation, Not assayed or wild type, cell growth assay) PMID:21976700; nse1-C216S,R188E (amino_acid_mutation, Not assayed or wild type, cell growth assay) PMID:35011726; 1 more
- nse3 (Smc5-6 complex non-SMC MAGE family subunit Nse3): nse3-F147A (amino_acid_mutation, Not assayed or wild type, cell growth assay) PMID:21364888; nse3-F235A (amino_acid_mutation, Not assayed or wild type, cell growth assay) PMID:21364888; nse3-Y264A (amino_acid_mutation, Not assayed or wild type, cell growth assay) PMID:21364888
- nth1 (DNA endonuclease III): nth1delta (deletion, cell growth assay) PMID:17277362
- nup131 (nucleoporin, WD repeat Nup131): nup131delta (deletion, cell growth assay) PMID:33159083
- ofd2 (2-oxoglutarate-Fe(2+) oxygenase superfamily protein Ofd2): ofd2delta (deletion, cell growth assay) PMID:21949882
- pab1 (serine/threonine protein phosphatase PP2A regulatory subunit B-55 Pab1): pab1-1 (amino_acid_insertion, Not assayed or wild type, cell growth assay) PMID:27398807
- pcf1 (histone H3-H4 chaperone, CAF assembly factor (CAF-1) complex subunit A Pcf1): pcf1delta (deletion, cell growth assay) PMID:25313826; pcf1delta (deletion, cell growth assay) PMID:18761674; pcf1delta (deletion, cell growth assay) PMID:31584934
- pcn1 (DNA polymerase delta processivity factor): pcn1-22 (amino_acid_mutation, Not assayed or wild type, cell growth assay) PMID:9563836; pcn1-7 (amino_acid_mutation, Not assayed or wild type, cell growth assay) PMID:9563836; pcn1-21 (amino_acid_mutation, Not assayed or wild type, cell growth assay) PMID:9563836; 14 more
- pku70 (Ku domain protein Pku70): pku70delta (deletion, cell growth assay) PMID:12861005; pku70delta (deletion, cell growth assay) PMID:25965521; pku70delta (deletion, cell growth assay) PMID:11226171
- pku80 (Ku domain protein Pku80): pku80delta (deletion, cell growth assay) PMID:25965521
- pli1 (SUMO E3 ligase Pli1): pli1delta (deletion, cell growth assay) PMID:21444718
- pmt3 (small ubiquitin-like modifier pmt3): pmt3-D81R (amino_acid_mutation, Not assayed or wild type, cell growth assay) PMID:21444718
- png2 (chromatin modification family protein Png2): png2delta (deletion, cell growth assay) PMID:17450151
- pnk1 (DNA kinase/phosphatase Pnk1): pnk1-K269R (amino_acid_mutation, Not assayed or wild type, cell growth assay) PMID:22748672; pnk1delta11-48 (partial_amino_acid_deletion, Not assayed or wild type, cell growth assay) PMID:22748672; pnk1deltaKD (partial_amino_acid_deletion, Not assayed or wild type, cell growth assay) PMID:22748672; 2 more
- prl46 (Schizosaccharomyces specific protein): prl46delta (deletion, cell growth assay) PMID:32594847
- psm1 (cohesin subunit Psm1): psm1-K1200A (amino_acid_mutation, Not assayed or wild type, cell growth assay) PMID:29898918
- pst1 (Clr6 I prime and Rpd3L histone deacetylase complex subunit Pst1): pst1-2 (unknown, Not assayed or wild type, cell growth assay) PMID:17450151
- pxd1 (protein Pdx1): pxd1delta (deletion, cell growth assay) PMID:25203555
- rad17 (RFC-like checkpoint protein Rad17): rad17-S245A,S422A,S439A (amino_acid_mutation, Not assayed or wild type, cell growth assay) PMID:21561865; rad17-S245A (amino_acid_mutation, Not assayed or wild type, cell growth assay) PMID:21561865; rad17-S422A (amino_acid_mutation, Not assayed or wild type, cell growth assay) PMID:21561865; 4 more
- rad2 (FEN-1 endonuclease Rad2): rad2delta (deletion, cell growth assay) PMID:17277362
- rad26 (ATR checkpoint kinase regulatory subunit Rad26): rad26-RK205,206AA (amino_acid_mutation, Not assayed or wild type, cell growth assay) PMID:41729970; rad26-F18A (amino_acid_mutation, Not assayed or wild type, cell growth assay) PMID:41729970; rad26-K206A (amino_acid_mutation, Not assayed or wild type, cell growth assay) PMID:41729970; 22 more
- rad3 (ATR checkpoint kinase Rad3): rad3-T2045A (amino_acid_mutation, Not assayed or wild type, cell growth assay) PMID:21561865; rad3-S1145A (amino_acid_mutation, Not assayed or wild type, cell growth assay) PMID:21561865; rad3-S1901A,S1945A,S1976A,T2045A (amino_acid_mutation, Not assayed or wild type, cell growth assay) PMID:21561865; 12 more
- rad52 (DNA recombination mediator Rad52 (previously Rad22)): rad52-S365A (amino_acid_mutation, Not assayed or wild type, cell growth assay) PMID:39789818
- rad9 (checkpoint clamp complex protein Rad9): rad9-T159A (amino_acid_mutation, Not assayed or wild type, cell growth assay) PMID:21561865; rad9-S423E (amino_acid_mutation, Not assayed or wild type, cell growth assay) PMID:21561865; rad9-T82A (amino_acid_mutation, Not assayed or wild type, cell growth assay) PMID:21561865
- raf1 (CLRC ubiquitin ligase complex WD repeat subunit Raf1/Dos1): raf1delta (deletion, cell growth assay) PMID:25795664
- rdh54 (ATP-dependent DNA translocase Rdh54): rdh54-70%-deleted (other, Not assayed or wild type, cell growth assay) PMID:21084840
- rec10 (meiotic recombination protein Rec10): rec10-155::LEU2 (disruption, Not assayed or wild type, cell growth assay) PMID:7586030
- rec12 (DNA topoisomerase type II (DSB-forming) Rec12/Spo11): rec12delta (deletion, cell growth assay) PMID:8005432
- rec6 (meiotic recombination protein Rec6): rec6delta (deletion, cell growth assay) PMID:8005432
- rev1 (deoxycytidyl transferase Rev1): rev1delta (deletion, cell growth assay) PMID:41330900
- rev3 (DNA polymerase zeta catalytic subunit Rev3): rev3delta (deletion, cell growth assay) PMID:41330900
- rif1 (telomere length regulator Rif1): rif1delta (deletion, cell growth assay) PMID:22279046; rif1delta (deletion, cell growth assay) PMID:29774234
- rmi1 (RecQ mediated genome instability protein Rmi1): rmi1+ (wild_type, Overexpression, cell growth assay) PMID:40594858
- rpb9 (DNA-directed RNA polymerase II core subunit Rpb9): rpb9-1-74 (partial_amino_acid_deletion, Not assayed or wild type, cell growth assay) PMID:33775921
- rps1002 (40S ribosomal protein eS10): rps1002delta (deletion, cell growth assay) PMID:33223513
- rps2801 (40S ribosomal protein eS28): rps2801delta (deletion, cell growth assay) PMID:33223513
- rrp1 (ATP-dependent DNA helicase): rrp1delta (deletion, cell growth assay) PMID:19185548
- rrp2 (DNA translocase/ SUMO-targeted ubiquitin ligase E3): rrp2delta (deletion, cell growth assay) PMID:28552615; rrp2delta (deletion, cell growth assay) PMID:19185548
- san1 (RING finger protein): san1delta (deletion, cell growth assay) PMID:21324894
- saw1 (DNA recombination protein Saw1): saw1delta (deletion, cell growth assay) PMID:25203555
- sde2 (splicing regulator Sde2): sde2delta (deletion, cell growth assay) PMID:25795664
- set1 (histone H3-K4 methyltransferase Set1): set1delta (deletion, cell growth assay) PMID:25795664
- sfr1 (DNA recombination mediator Sfr1): sfr1-13A (amino_acid_mutation, Not assayed or wild type, cell growth assay) PMID:34208949
- sgf11 (SAGA complex deubiquitinating submodule subunit Sgf11): sgf11delta (deletion, cell growth assay) PMID:38718864
- skb1 (protein arginine N-methyltransferase Skb1): skb1delta (deletion, cell growth assay) PMID:37237082
- smc5 (Smc5-6 complex SMC P-loop ATPase subunit Smc5): smc5-R587E,R619E (amino_acid_mutation, Not assayed or wild type, cell growth assay) PMID:28134253
- smp1 (protein Smp1): smp1delta (deletion, microscopy) PMID:30925937
- smp2 (protein smp2): smp2delta (deletion, microscopy) PMID:30925937
- smp4 (protein Smp4): smp4delta (deletion, microscopy) PMID:30925937
- snt1 (Set3 complex SANT/Myb domain subunit Snt1): snt1delta (deletion, cell growth assay) PMID:25795664
- spd1 (ribonucleotide reductase (RNR) inhibitor): spd1delta (deletion, cell growth assay) PMID:27098497; spd1delta (deletion, cell growth assay) PMID:25795664; spd1delta (deletion, cell growth assay) PMID:24652833
- spd2 (ribonucleotide reductase (RNR) inhibitor family): spd2delta (deletion, cell growth assay) PMID:24652833
- SPOM_SPAC1071.09C (putative DNAJC9 family protein): djc9delta (deletion, cell growth assay) PMID:39878217
- SPOM_SPBC30B4.09 (uncharacterized protein): SPBC30B4.09delta (deletion, microscopy) PMID:30925937
- SPOM_SPBC530.02 (transporter): SPBC530.02delta (deletion, cell growth assay) PMID:34352089
- srs2 (UvrD subfamily ATP-dependent DNA helicase): srs2delta (deletion, cell growth assay) PMID:25795664
- suc22 (ribonucleotide reductase small subunit Suc22): suc22-S239F (amino_acid_mutation, Not assayed or wild type, cell growth assay) PMID:38188419
- swi3 (replication fork protection complex subunit Swi3): swi3-E42 (amino_acid_mutation, Not assayed or wild type, cell growth assay) PMID:20967229; swi3-K47N (amino_acid_mutation, Not assayed or wild type, cell growth assay) PMID:20967229; swi3-N17I (amino_acid_mutation, Not assayed or wild type, cell growth assay) PMID:20967229; 8 more
- tdp1 (tyrosyl-DNA phosphodiesterase 1): tdp1delta (deletion, competitive growth assay) PMID:30148840; tdp1delta (deletion, cell growth assay) PMID:22748672
- tel2 (TTT co-chaperone complex LRR repeat subunit Tel2): tel2-S490A/T493A (amino_acid_mutation, Not assayed or wild type, cell growth assay) PMID:27935167
- tfx1 (translin family protein): tfx1delta (deletion, cell growth assay) PMID:18062930
- tif452 (translation initiation factor eIF4E, 4F complex E subunit): tif452delta (deletion, cell growth assay) PMID:33223513
- tip1 (CLIP170 family protein Tip1): tip1delta (deletion, cell growth assay) PMID:31483748
- tsn1 (translin): tsn1delta (deletion, cell growth assay) PMID:18062930
- ubp12 (CSN-associated deubiquitinating enzyme Ubp12): ubp12-NES (fusion_or_chimera, Not assayed or wild type, cell growth assay) PMID:27151298
- ubp8 (SAGA complex ubiquitin Ubp8): ubp8delta (deletion, cell growth assay) PMID:27098497; ubp8delta (deletion, cell growth assay) PMID:38718864
- ufd1 (Hrd1 ubiquitin ligase complex subunit Ufd1): ufd1-4 (amino_acid_mutation, Not assayed or wild type, cell growth assay) PMID:22730331
- wdr70 (WD repeat-containing protein): wdr70+ (wild_type, Overexpression, cell growth assay) PMID:27098497

Phenotype: normal growth on methyl methanesulfonate
A phenotype in which vegetative cell population growth is normal (i.e. indistinguishable from wild type) in a medium containing methyl methanesulfonate.
Identifier: FYPO:0000957
Synonyms: normal cell population growth in presence of methyl methanesulfonate; normal cell population growth on methyl methanesulfonate; normal cell population growth on MMS; normal growth on methyl methanesulphonate; normal vegetative cell population growth on methyl methanesulfonate
Parent terms: is a normal vegetative cell population growth
